Compound: Fenclonine
Species: Homo sapiens
Database: DSigDB
Evidence: text mining of abstracts

Genes named with it (7):
- HTT (huntingtin): PMID 20070864, 21893190, 21177701, 20560131, 20722968, 24337018
- MAOB (monoamine oxidase B): PMID 22367115, 24617015, 22197297, 22197297, 23943324, 22365943
- CD52 (CD52 molecule): PMID 21846421, 20560131, 23729562, 20171242, 24284262, 24631486
- P2RY2 (purinergic receptor P2Y2): PMID 20032063, 21846421, 20010549, 21447193, 24681328, 20105322
- DDR2 (discoidin domain receptor tyrosine kinase 2): PMID 20070864, 20584103, 23669068, 21108237, 23615894, 23454367
- POMC (proopiomelanocortin): PMID 19945533, 21770922, 22554268, 22554268, 24162946, 24162946
- HTR4 (5-hydroxytryptamine receptor 4): PMID 20010549, 20885001, 20128812, 21854446, 25035531, 24211235
